Pathway: naloxone pharmacodynamics pathway
Species: Homo sapiens
Database: Rat Genome Database Pathway Ontology annotations
Description: The pathway of naloxone-target interaction and of the biochemical or physiological responses to drug. Naloxone is a mu-opioid receptor competitive antagonist. Genetic variations can cause differences in the response of the organism to the drug.
Identifier: PW:0002284
Parent terms: is a naloxone drug pathway
Evidence codes: EXP inferred from experiment

Genes annotated directly: EXP from SMPDB (30):
SLC6A4 ATP1A3 OPRM1 KCNIP2 ATP1A1 ATP1B2 ATP1A4 CACNB1 ATP1B1 ADRA1A DRD1 CACNA1A ATP1A2 CACNA2D2 FXYD2 POMC PCSK2 SCN1B CHRNA4 GRIN2A CHRNB2 SLC6A3 ATP1B3 SLC6A2 SCN10A
GRIN3A GRIN1 HTR1A KCND2 ATP1B4
